Organism: Homo sapiens
Source: Enrichr library PhenGenI Association 2021
Set type: genes mapped to variants associated with a trait
Resource: https://www.ncbi.nlm.nih.gov/gap/phegeni

Genes (59):
- ABCA1 (ATP binding cassette subfamily A member 1)
- ACAD10 (acyl-CoA dehydrogenase family member 10)
- ACTG1P13 (actin gamma 1 pseudogene 13)
- ADAMTS9-AS2 (ADAMTS9 antisense RNA 2)
- ALG2 (ALG2 alpha-1,3/1,6-mannosyltransferase)
- ANXA1 (annexin A1)
- APOE (apolipoprotein E)
- ARHGAP21 (Rho GTPase activating protein 21)
- ARMS2 (age-related maculopathy susceptibility 2)
- B3GLCT (beta 3-glucosyltransferase)
- BLOC1S1-RDH5 (BLOC1S1-RDH5 readthrough)
- C3 (complement C3)
- C9 (complement C9)
- CETP (cholesteryl ester transfer protein)
- CFH (complement factor H)
- CFHR1 (complement factor H related 1)
- CFHR4 (complement factor H related 4)
- CFHR5 (complement factor H related 5)
- CFI (complement factor I)
- CNN2 (calponin 2)
- COL4A3 (collagen type IV alpha 3 chain)
- COL8A1 (collagen type VIII alpha 1 chain)
- CTRB2 (chymotrypsinogen B2)
- EXOC3L2 (exocyst complex component 3 like 2)
- FGD6 (FYVE, RhoGEF and PH domain containing 6)
- FTLP1 (ferritin light chain pseudogene 1)
- FUT6 (fucosyltransferase 6)
- HERPUD1 (homocysteine inducible ER protein with ubiquitin like domain 1)
- HSPD1P19 (heat shock protein family D (Hsp60) member 1 pseudogene 19)
- KCNT2 (potassium sodium-activated channel subfamily T member 2)
- LINC01512 (long independently transcribed non-coding RNA 1512)
- LINC03040 (long independently transcribed non-coding RNA 3040)
- LIPC (lipase C, hepatic type)
- LOC101927119
- LOC101929705
- LOC102724766
- LOC654841
- MARK4 (microtubule affinity regulating kinase 4)
- MIR4532
- MIR4735 (microRNA 4735)
- MMP9 (matrix metallopeptidase 9)
- NPLOC4 (NPL4 homolog, ubiquitin recognition factor)
- PILRA (paired immunoglobin like type 2 receptor alpha)
- PLA2G12A (phospholipase A2 group XIIA)
- PRLR (prolactin receptor)
- RAD51B (RAD51 paralog B)
- RDH5 (retinol dehydrogenase 5)
- RNA5SP290 (RNA, 5S ribosomal pseudogene 290)
- RORB (RAR related orphan receptor B)
- RPS4Y1P1 (RPS4Y1 pseudogene 1)
- SLC16A8 (solute carrier family 16 member 8)
- SLC44A4 (solute carrier family 44 member 4)
- SPEF2 (sperm flagellar and cilia associated 2)
- SRPK2 (SRSF protein kinase 2)
- SYN3 (synapsin III)
- TMEM97 (transmembrane protein 97)
- TRPM3 (transient receptor potential cation channel subfamily M member 3)
- VEGFA (vascular endothelial growth factor A)
- WHR1 (winged helix repair factor 1)

Gene set: Wet Macular Degeneration
